# ragopathy

Organism: Mus musculus
Source: Alliance of Genome Resources disease annotations
Evidence codes: IEA electronic annotation

A syndrome that has material basis in mutations in heterodimeric Ras-related small GTP-binding proteins (Rag-GTPases), which bind mTORC1 in an amino acid-dependent manner and serve as crucial regulators of its kinase activity towards various substrates.

Associated genes (2):
- Rragb (Ras-related GTP binding B): implicated via orthology, IEA based on raga-1 (Cel)
- Rraga (Ras-related GTP binding A): implicated via orthology, IEA based on raga-1 (Cel)

Identifier: DOID:0061140
Parent terms: is a syndrome
